osteogenesis imperfecta type 12
Rattus norvegicus, Alliance of Genome Resources disease annotations

An osteogenesis imperfecta that has material basis in mutation in the SP7 gene on chromosome 12q13.

Identifier: DOID:0110348
Synonyms: OI12; OI, TYPE XII; Osteogenesis Imperfecta, Type XII
Parent terms: is a autosomal recessive disease; is a osteogenesis imperfecta
Evidence codes: IEA electronic annotation

Associated genes (1):
- Sp7 (Sp7 transcription factor): implicated via orthology, IEA based on SP7 (Hsa)
